Organism: Homo sapiens
Source: Probes & Drugs

Targets (22):
- FAAH (fatty acid amide hydrolase): biochemical pActivity 5.16
- USP2 (ubiquitin specific peptidase 2): biochemical pActivity 4.78
- HPGD (15-hydroxyprostaglandin dehydrogenase): biochemical pActivity 4.55
- ALOX15 (arachidonate 15-lipoxygenase): biochemical pActivity 5.6
- SLC6A5 (solute carrier family 6 member 5): biochemical pActivity 5.52; cellular pActivity 5.05
- NFO: biochemical pActivity 5.3
- LPAR5 (lysophosphatidic acid receptor 5): partial agonist; biochemical pActivity 4.3
- PMP22 (peripheral myelin protein 22): biochemical pActivity 4.07
- GPR18 (G protein-coupled receptor 18): agonist; biochemical pActivity 7.52; cellular pActivity 7.53
- PTPN11 (protein tyrosine phosphatase non-receptor type 11): biochemical pActivity 4.75
- POLB (DNA polymerase beta): biochemical pActivity 5.85
- ALDH1A1 (aldehyde dehydrogenase 1 family member A1): biochemical pActivity 4.55
- MAPT (microtubule associated protein tau): biochemical pActivity 4.7
- APEX1 (apurinic/apyrimidinic endodeoxyribonuclease 1): biochemical pActivity 4.55
- TDP1 (tyrosyl-DNA phosphodiesterase 1): biochemical pActivity 4.5
- RECQL (RecQ like helicase): biochemical pActivity 5.43
- KMT2A (lysine methyltransferase 2A): biochemical pActivity 5.03
- FFP: biochemical pActivity 4.1
- CYP3A4 (cytochrome P450 family 3 subfamily A member 4): biochemical pActivity 4.6
- KDM4E (lysine demethylase 4E): biochemical pActivity 4.65
- HSD17B10 (hydroxysteroid 17-beta dehydrogenase 10): biochemical pActivity 4.9
- MEN1 (menin 1): biochemical pActivity 5.03

Compound: N-arachidonylglycine
